Organism: Homo sapiens
Source: ChEA3, ARCHS4 co-expression library
Content: the 300 genes whose expression follows the factor's most closely across public RNA-seq samples

Co-expressed genes (300):
ATP5PBP4 FGF4 ZNF676 NLRP7 OR10J1 OR5M8 PYHIN5P NLRP2 USP9YP27 ZNF728 E2F6P1 ZNF208 ALPG TET1 NANOGP8 GSC2 OR2D3 MEP1AP4 BRWD3 DNMT3L RAD21L1 ZNF98 IGKV2-38 NANOG BEND4
TRIM51EP KLF18 PRDM14 TRIM60 USP28 KLRG2 SRRM1P2 KHDC1L ADAM21 VN1R87P ZNF723 SPIC TRIM75 SMCO3 MAGEC2 KIT ZNF727 ABHD12B TSPY7P REST WDHD1 BRDT ZFP42 ZNF735 MRGPRX2
ATG3 CALHM4 ZNF99 HAUS1P3 DAZL ZNF733P RAB15 DNAJC15 ZYG11A PASD1 TSPY3 DPPA2 TTK FAM151A FOXR1 DPPA3 FOXI3 PHKA1 LCE3C KHDC3L ZNF486 NANOGP1 OR2J4P ZNF257 DDX43
LIN28B ZNF534 TOPAZ1 CCDC150P1 UTF1 MROH2B ZNF675 SOX15 GOLGA8EP MAN1A2P1 OR5M6P RNF17 ZNF849P TRIML2 DCAF4L2 MTRNR2L10 APELA PARP2 CKAP5 CRYGEP ZNF736P1Y SMC3 DPPA4 ARFGEF1 PRAMEF19
ZNF766 FAM162B HYAL6P ZNF705D ZNF91 RPL21P54 ZNF317P1 MRS2 TKTL1 SSX3 ZNF90 TAF13 TRIM61 SSX4 SSX4B DPPA3P2 MYBL2 GIP PRAMEF18 NDUFAB1 TJP1 OR10D3 SLC25A16 C13orf42 VN1R40P
PRR23B DCPH1 TRIM71 NUDT4 ASRGL1 PDCL3 HDGFL1 A4GALT LUZP4 ORC6 GFPT1 SBNO1 USP31 TSPY10 TCP1 HAVCR1 ATAD3B LSM12P1 TGM5 PAGE2B MPC1L ZNF492 DPPA5 SENP5 TSSC2
DDX4 TMEM41B BIK ESRP1 GIN1 ZNF418 BNIP3P30 CSTF1 TENT5B EIF4EP2 RBPMS2 SEMA6A ZNF596 EPB41L5 SUPV3L1 PDPN TFCP2L1 ACSM4 DMRT1 MTND5P12 ANKRD26P1 CDHR1 TPTE ZNF732 SLC25A31
MAGEB2 SENP2 ZNF100 HECTD1 ADAM29 C2CD3 KHDC1P1 TEAD4 PRDX1 RCBTB1 MKRN4P HORMAD1 MSH6 H1-1 ZNF679 SSX2B RSL1D1 CPEB1 NASP RPL23AP44 PRSS41 CT47A1 TUBB4A TICRR C1DP2
FRG2JP ZNF560 ZNF681 ZNF92P2 POU5F1 VCY VCY1B LYPLA1 AGL RMND1 ZNF532 HMGB3 CR1L LNX2 EEF1A1P2 LRRC27 STK31 CRIPTO EXOSC7 CEBPZ ATP11C ZNF695 METTL21A ARHGAP42 DPRX
ZNF93 TLE5 ASH2L TPTEP1 CYCS ZSCAN5B MSH2 ZNF826P CSNK1A1P1 VCX3A CYP2S1 CENPA DLG3 BCCIP FXYD4 GINS3 NR6A1 YPEL2 FAM222B GAGE12E CSE1L TLN1 LRPPRC TRMT1L F11R
ZNF716 FBXO47 COG2 LARP1B PSME4 WDR47 ZNF296 SLC2A14 TBC1D23 SLC25A44 PSKH2 SKA3 INPP5F CACNA2D2 DUXA SLCO4C1 VN1R85P NKX1-2 PRAMEF22 SNX5 GLDC ATG9B VENTX CYP4F34P ZNF738
NOL10 HHLA1 MTRNR2L1 ANKRD17 HIC2 SDF4 TDRD12 UBAP2 HUWE1 DNAJC5 ZNF138 MAP7D1 RPL39L TPRX2 TCEA1 L1TD1 PRAMEF4 ARF1P3 LSM11 PIWIL1 TEX15 PRAMEF20 FNBP1L TRIM6 PRAMEF17

Transcription factor: ZNF729 (zinc finger protein 729)
